GO term: protein localization to plasma membrane
Species: Macaca mulatta
Database: Gene Ontology annotations
Description: A process in which a protein is transported to, or maintained in, a specific location in the plasma membrane.
Identifier: GO:0072659
Parent terms: is a protein localization to membrane; is a protein localization to cell periphery
Child terms with annotated genes: Golgi to plasma membrane protein transport (22); maintenance of protein location in plasma membrane (2); endosome to plasma membrane protein transport (11); protein transport from ciliary membrane to plasma membrane (2)
Aspect: biological process
Evidence codes: IBA biological aspect of ancestor; IEA electronic annotation; ISS sequence or structural similarity

Genes annotated directly (2):
- GAS6 (growth arrest specific 6): involved in, IEA; ISS
- RAMP2 (receptor activity modifying protein 2): involved in, IBA; IEA; ISS

Genes annotated directly: involved in, IEA (63):
ABCA12, ACTN2, AP3B1, ARF6, ATP1B1, ATP1B3, BAG4, BLOC1S6, CD81, CDH1, CRB3, DLG1, DUOXA1, DUOXA2, EMP2, EPHA2, EXOC5, EZR, F11R, FCHO2, FLNA, GAK, GPR158, HSP90B1, IKBKB,
INPP5K, JUP, KAT2A, LRP6, MESD, MYO1F, NKD2, PALM, PIGW, PIP5K1A, PKP3, PLEKHF1, PPIL2, PRKAA1, PTCH1, RAB11A, RAB13, RAB34, RAP1A, RDX, ROCK1, ROCK2, SCN3B, SMURF1, STXBP1,
TMED2, TMEM88, TNF, TNFRSF1A, TSPAN14, TSPAN15, TSPAN5, WNK3, ZDHHC2, ZDHHC22, ZDHHC4, ZDHHC5, ZDHHC8

Genes annotated directly: involved in, IBA (18):
C2CD5 EHD3 EHD4 FYB1 FYB2 HYCC2 LOC716527 NHERF2 NHERF4 PALS1 PDZK1 PRAM1 PRKCI PRKCZ PRPH2 WDR72 ZDHHC23 ZDHHC3

Genes annotated directly: involved in, IEA; IBA (11):
- RAMP3 (receptor activity modifying protein 3)
- ANK2 (ankyrin 2)
- ZFYVE27 (zinc finger FYVE-type containing 27)
- SPTBN1 (spectrin beta, non-erythrocytic 1)
- PACS1 (phosphofurin acidic cluster sorting protein 1)
- ANK3 (ankyrin 3)
- FLOT1 (flotillin 1)
- NHERF1 (NHERF family PDZ scaffold protein 1)
- ZDHHC7 (zinc finger DHHC-type palmitoyltransferase 7)
- RAMP1 (receptor activity modifying protein 1)
- TSPAN33 (tetraspanin 33)

Genes annotated directly: involved in, IBA; IEA (12):
- TTC7B (tetratricopeptide repeat domain 7B)
- PKP2 (plakophilin 2)
- ANK1 (ankyrin 1)
- EFR3A (EFR3 homolog A)
- TESC (tescalcin)
- HYCC1 (hyccin PI4KA lipid kinase complex subunit 1)
- TTC7A (tetratricopeptide repeat domain 7A)
- PACS2 (phosphofurin acidic cluster sorting protein 2)
- EFR3B (EFR3 homolog B)
- TMEM150A (transmembrane protein 150A)
- EHD2 (EH domain containing 2)
- MRAP (melanocortin 2 receptor accessory protein)

Further genes annotated to more specific terms (32):
A0A1D5QGH4, ARFRP1, ATP6AP1, BLZF1, CCDC88A, GGA1, GGA2, GGA3, GOLGA4, GOLGA7, GOLPH3, GOLPH3L, GRIP1, GRIP2, LRRC7, NSF, NSG1, OPTN, PHAF1, PREPL, RAB11FIP3, RAB26, RAB31, RAB7A, RILPL1,
RILPL2, SNAP23, SORL1, SYS1, VAMP5, VAMP7, VPS35
